# hypomyelinating leukodystrophy 24

Organism: Homo sapiens
Source: Alliance of Genome Resources disease annotations
Evidence codes: IAGP association of genotype and phenotype

A hypomyelinating leukodystrophy characterized by global developmental delay and neurologic deterioration that has material basis in heterozygous mutation in the ATP11A gene on chromosome 13q34.

Associated genes (1):
- ATP11A (ATPase phospholipid transporting 11A): implicated, IAGP

Identifier: DOID:0070406
Synonyms: HLD24
Parent terms: is a autosomal dominant disease; is a hypomyelinating leukodystrophy
